Relations of Homo sapiens ILF2 in curated interaction databases, through Pathway Commons

ILF2 interacts with AAR2 (BioGRID) [PMID 28515276]; ABCF1 (BioGRID) [PMID 22863883]; ACAD11 (BioGRID) [PMID 33961781]; ACE2 (BioGRID) [PMID 36057605]; ACTB (BioGRID) [PMID 35831314]; ACTN4 (BioGRID) [PMID 35831314]; ADAR (IntAct/BioGRID/HPRD) [PMID 16055709, 22810585, 32433965, 33961781]; AGO1 (IntAct/BioGRID) [PMID 17932509]; AGO2 (IntAct/BioGRID) [PMID 17932509, 35831314]; AGR2 (BioGRID) [PMID 30575818]; AHCY (IntAct) [PMID 28877994]; AIMP2 (BioGRID) [PMID 35546148]; ALDH18A1 (BioGRID) [PMID 22939629]; ALYREF (BioGRID) [PMID 35831314]; ANLN (BioGRID) [PMID 31586073]; APBB1 (IntAct) [PMID 24284412]; APEX1 (IntAct) [PMID 20808282]; APOBEC3B (BioGRID) [PMID 33961781, 34004371]; APOBEC3F (BioGRID) [PMID 33961781]; AQR (BioGRID) [PMID 33961781]; AR (BioGRID) [PMID 32814769]; ARAF (BioGRID) [PMID 29777862]; ARIH1 (BioGRID) [PMID 27565346]; ARIH2 (BioGRID) [PMID 31253590]; ASXL2 (BioGRID) [PMID 36180891].
ILF2 interacts with ASXL3 (BioGRID) [PMID 36180891]; ATF1 (BioGRID) [PMID 29884807, 35271311]; ATG13 (BioGRID) [PMID 35271311]; ATG16L1 (BioGRID) [PMID 30196744]; ATXN2 (BioGRID) [PMID 35831314]; AURKA (BioGRID) [PMID 23443559]; BAG1 (BioGRID) [PMID 34428256]; BAP1 (BioGRID) [PMID 35446349]; BIRC2 (BioGRID) [PMID 19893574]; BIRC3 (BioGRID) [PMID 30948266]; BMI1 (IntAct/BioGRID) [PMID 24457600, 34316702]; BRCA1 (BioGRID) [PMID 26831064]; BRD4 (BioGRID) [PMID 31239290, 32416067]; BRD7 (BioGRID) [PMID 30940648]; BRIX1 (IntAct/BioGRID) [PMID 26186194, 28514442, 33961781]; BTF3 (BioGRID) [PMID 33644029]; BTRC (BioGRID) [PMID 36199071]; BZW1 (BioGRID) [PMID 35831314]; C1QBP (IntAct) [PMID 28565870]; CAND1 (IntAct/BioGRID) [PMID 21145461]; CAPZB (BioGRID) [PMID 35271311]; CASC3 (BioGRID) [PMID 33961781]; CAVIN1 (BioGRID) [PMID 22939629]; CAVIN3 (BioGRID) [PMID 22939629]; CBLL1 (BioGRID) [PMID 36266428].
ILF2 interacts with CBX6 (IntAct/BioGRID) [PMID 21282530]; CBX8 (IntAct/BioGRID) [PMID 21282530]; CCDC59 (BioGRID) [PMID 26186194]; CCDC8 (BioGRID) [PMID 24711643]; CCNDBP1 (IntAct/BioGRID) [PMID 25416956, 31515488]; CCNF (BioGRID) [PMID 36114006]; CDC40 (IntAct/BioGRID) [PMID 26186194, 28514442, 33961781]; CDC5L (IntAct/BioGRID) [PMID 11101529, 20467437, 26186194, 35831314]; CDH1 (BioGRID) [PMID 35831314]; CDK2 (BioGRID) [PMID 21319273]; CDK9 (BioGRID) [PMID 17643375]; CEBPZ (BioGRID) [PMID 26186194]; CELF1 (BioGRID) [PMID 29395067]; CENPV (IntAct/BioGRID) [PMID 26186194, 28514442]; CEP135 (IntAct) [PMID 35709258]; CFTR (IntAct) [PMID 31324722, 36012204]; CHD3 (BioGRID) [PMID 28977666]; CHD4 (BioGRID) [PMID 28977666]; CHERP (BioGRID) [PMID 33961781]; CHMP4B (BioGRID) [PMID 31586073]; CHMP4C (BioGRID) [PMID 31586073]; CIT (BioGRID) [PMID 31586073]; CMTR1 (BioGRID) [PMID 30320910]; COPS5 (IntAct/BioGRID) [PMID 21145461]; COQ2 (IntAct/BioGRID) [PMID 29128334].
ILF2 interacts with COX15 (IntAct/BioGRID) [PMID 29128334]; CPEB1 (IntAct/BioGRID) [PMID 35140242]; CPSF1 (BioGRID) [PMID 33469008]; CPSF6 (BioGRID) [PMID 35271311]; CRBN (BioGRID) [PMID 33009960]; CRNKL1 (BioGRID) [PMID 33961781]; CRY1 (IntAct) [PMID 23133559]; CSF2 (BioGRID) [PMID 12565831]; CTBP1 (IntAct) [PMID 31041561]; CTDSPL2 (BioGRID) [PMID 26674342]; CTTN (IntAct) [PMID 28877994]; CUL1 (IntAct/BioGRID) [PMID 21145461]; CUL2 (IntAct/BioGRID) [PMID 21145461]; CUL3 (IntAct/BioGRID) [PMID 21145461, 35563538]; CUL4A (BioGRID) [PMID 32235678]; CUL4B (IntAct/BioGRID) [PMID 21145461]; CUL5 (IntAct/BioGRID) [PMID 21145461]; CUL7 (BioGRID) [PMID 24711643]; CWC15 (BioGRID) [PMID 35831314]; CWF19L1 (BioGRID) [PMID 33961781]; CYLD (BioGRID) [PMID 27591049, 31067453]; DCUN1D1 (IntAct/BioGRID) [PMID 21145461]; DDOST (BioGRID) [PMID 22939629]; DDRGK1 (BioGRID) [PMID 32807901]; DDX1 (BioGRID) [PMID 22863883, 35831314].
ILF2 interacts with DDX17 (BioGRID) [PMID 35831314]; DDX18 (BioGRID) [PMID 26186194]; DDX21 (BioGRID) [PMID 35271311]; DDX28 (BioGRID) [PMID 22939629]; DDX31 (IntAct/BioGRID) [PMID 26186194, 28514442, 33961781]; DDX3X (IntAct/BioGRID) [PMID 23986595, 35831314]; DDX5 (BioGRID) [PMID 35831314]; DDX6 (IntAct/BioGRID) [PMID 23986595, 35271311]; DHX15 (BioGRID) [PMID 35831314]; DHX30 (IntAct/BioGRID) [PMID 26186194, 28514442, 33961781]; DHX36 (BioGRID) [PMID 33961781]; DHX9 (IntAct/BioGRID) [PMID 22863883, 22939629, 23986595, 35271311, 35831314]; DIAPH1 (BioGRID) [PMID 35831314]; DICER1 (BioGRID) [PMID 26186194, 33961781]; DIMT1 (BioGRID) [PMID 22863883, 27684187]; DLD (IntAct/BioGRID) [PMID 29128334]; DLST (IntAct/BioGRID) [PMID 29128334]; DNAJC2 (BioGRID) [PMID 33957083]; DNAJC9 (BioGRID) [PMID 33957083]; DNM1L (IntAct/BioGRID) [PMID 29128334]; DRG1 (BioGRID) [PMID 35271311]; DUSP1 (IntAct/BioGRID) [PMID 31980649]; DUX4 (IntAct/BioGRID) [PMID 26816005]; DYNC1H1 (BioGRID) [PMID 35831314]; DYNLT1 (BioGRID) [PMID 30217970].
ILF2 interacts with ECT2 (BioGRID) [PMID 31586073]; EDC4 (BioGRID) [PMID 22863883]; EED (BioGRID) [PMID 24457600]; EEF1A1 (IntAct/BioGRID) [PMID 20808282, 22939629]; EEF1G (IntAct/BioGRID/HPRD) [PMID 16189514, 25416956]; EEF2 (IntAct) [PMID 20808282]; EFTUD2 (BioGRID) [PMID 28515276]; EGFR (IntAct/BioGRID) [PMID 24780295]; EIF2AK2 (BioGRID/HPRD) [PMID 11438540]; EIF2AK3 (BioGRID) [PMID 26472337]; EIF2B2 (BioGRID) [PMID 22863883]; EIF2B3 (BioGRID) [PMID 22863883]; EIF2S1 (BioGRID) [PMID 35831314]; EIF2S2 (BioGRID) [PMID 35831314]; EIF2S3 (BioGRID) [PMID 35831314]; EIF4A1 (BioGRID) [PMID 22939629]; EIF4A3 (IntAct/BioGRID) [PMID 22939629, 23084401]; ELAVL1 (BioGRID) [PMID 29395067]; ELAVL2 (IntAct/BioGRID) [PMID 26186194, 28514442, 33961781]; EMC1 (BioGRID) [PMID 22939629]; EP300 (IntAct/BioGRID) [PMID 20808282, 30110629, 33742100]; EPRS1 (BioGRID) [PMID 35831314]; ERG (BioGRID) [PMID 24591637]; ESR1 (IntAct/BioGRID) [PMID 21182205, 23403292, 33731348]; EWSR1 (BioGRID) [PMID 24999758, 29884807, 35831314].
ILF2 interacts with EXOSC8 (BioGRID) [PMID 34133714]; EZH2 (BioGRID) [PMID 24457600, 36517590]; FAM120A (IntAct/BioGRID) [PMID 26186194, 28514442, 33961781]; FANCD2 (BioGRID) [PMID 31180492]; FASTKD2 (BioGRID) [PMID 33961781]; FBP1 (BioGRID) [PMID 32041737]; FBXO6 (BioGRID) [PMID 22268729]; FBXW7 (BioGRID) [PMID 33658012]; FKBP3 (BioGRID) [PMID 22863883]; FLNA (BioGRID) [PMID 22939629]; FN1 (BioGRID) [PMID 19738201]; FTSJ3 (BioGRID) [PMID 26186194, 33961781]; FUS (IntAct/BioGRID) [PMID 27460707, 29884807, 35271311]; FZR1 (BioGRID) [PMID 33306668]; GABARAP (IntAct) [PMID 20562859]; GABARAPL1 (IntAct) [PMID 20562859]; GABARAPL2 (IntAct) [PMID 20562859]; GAPDH (BioGRID) [PMID 35831314]; GATA4 (BioGRID) [PMID 35182466]; GCN1 (BioGRID) [PMID 35831314]; GGPS1 (BioGRID) [PMID 35831314]; GLYR1 (IntAct/BioGRID) [PMID 26186194, 28514442]; GRSF1 (BioGRID) [PMID 32877691]; GRWD1 (BioGRID) [PMID 29991511]; GSPT1 (BioGRID) [PMID 35271311].
ILF2 interacts with GTF2H2 (BioGRID) [PMID 35831314]; GTF2H2C (BioGRID) [PMID 35831314]; GTF2H2C_2 (BioGRID) [PMID 35831314]; GTPBP4 (IntAct/BioGRID) [PMID 26186194, 28514442, 33961781]; H2AX (IntAct/BioGRID) [PMID 20000738, 26186194, 28514442, 33961781]; H4C1 (BioGRID) [PMID 30804502]; H4C11 (BioGRID) [PMID 30804502]; H4C12 (BioGRID) [PMID 30804502]; H4C13 (BioGRID) [PMID 30804502]; H4C14 (BioGRID) [PMID 30804502]; H4C15 (BioGRID) [PMID 30804502]; H4C16 (BioGRID) [PMID 30804502]; H4C2 (BioGRID) [PMID 30804502]; H4C3 (BioGRID) [PMID 30804502]; H4C4 (BioGRID) [PMID 30804502]; H4C5 (BioGRID) [PMID 30804502]; H4C6 (BioGRID) [PMID 30804502]; H4C8 (BioGRID) [PMID 30804502]; H4C9 (BioGRID) [PMID 30804502]; HDAC5 (BioGRID) [PMID 21081666]; HDAC6 (BioGRID) [PMID 35676659]; HDLBP (BioGRID) [PMID 36244648]; HEXIM1 (BioGRID) [PMID 29845934]; HNRNPA1 (IntAct/BioGRID) [PMID 17643375, 25324306, 26496610, 35831314]; HNRNPA2B1 (BioGRID) [PMID 35271311, 35831314].
ILF2 interacts with HNRNPAB (BioGRID) [PMID 35831314]; HNRNPC (IntAct/BioGRID) [PMID 26186194, 28514442, 33961781]; HNRNPD (BioGRID) [PMID 35831314]; HNRNPDL (BioGRID) [PMID 35831314]; HNRNPH1 (BioGRID) [PMID 22939629, 35271311, 35831314]; HNRNPL (BioGRID) [PMID 35271311, 35831314]; HNRNPM (BioGRID) [PMID 35831314]; HNRNPR (IntAct/BioGRID) [PMID 20808282, 22939629, 26186194, 28514442, 33961781, 35831314]; HNRNPU (IntAct/BioGRID) [PMID 22863883, 26496610, 35831314]; HNRNPUL1 (BioGRID) [PMID 22939629, 35831314]; HNRNPUL2 (BioGRID) [PMID 33961781]; HSD17B10 (IntAct/BioGRID) [PMID 29128334]; HSF1 (BioGRID) [PMID 35831314, 36339263]; HSPA1A (IntAct/BioGRID) [PMID 20808282, 35831314]; HSPA1B (IntAct/BioGRID) [PMID 20808282, 35831314]; HSPA5 (BioGRID) [PMID 22939629]; HSPA7 (BioGRID) [PMID 20808282, 35831314]; HSPA8 (BioGRID) [PMID 35831314]; HUWE1 (BioGRID) [PMID 25147182]; IARS2 (BioGRID) [PMID 22939629]; ICAM1 (BioGRID) [PMID 23463506]; IFI16 (BioGRID) [PMID 31665637]; IFIT1 (IntAct/BioGRID) [PMID 21642987]; IFIT2 (IntAct/BioGRID) [PMID 21642987]; IGF2BP1 (BioGRID) [PMID 35271311].
ILF2 interacts with IGF2BP2 (IntAct) [PMID 23986595]; IGF2BP3 (IntAct/BioGRID) [PMID 22863883, 28514442, 33961781, 35031058]; IGSF8 (BioGRID) [PMID 23463506]; IKZF1 (BioGRID) [PMID 35583604]; IKZF3 (BioGRID) [PMID 35583604]; IL7R (BioGRID) [PMID 23151878]; ILF3 (IntAct/BioGRID/HPRD) [PMID 11438540, 11739746, 16055709, 17389650, 20808282, 21969602 and 9 more]; IMP4 (IntAct/BioGRID) [PMID 26186194, 28514442]; INCA1 (IntAct/BioGRID) [PMID 32296183]; IQGAP1 (IntAct/BioGRID) [PMID 32296183]; ISY1 (IntAct/BioGRID) [PMID 28514442, 33961781]; ITFG1 (BioGRID) [PMID 25437307]; ITGA4 (BioGRID) [PMID 22623428]; IVNS1ABP (BioGRID) [PMID 23825951]; JUN (IntAct) [PMID 25609649]; JUP (BioGRID) [PMID 22939629]; KAT6A (BioGRID) [PMID 36180891]; KCTD9 (BioGRID) [PMID 36055981]; KHDRBS2 (BioGRID) [PMID 17643375]; KIF14 (BioGRID) [PMID 31586073]; KIF1C (BioGRID) [PMID 33961781]; KIF20A (BioGRID) [PMID 31586073]; KIF23 (BioGRID) [PMID 31586073]; KLF15 (IntAct/BioGRID) [PMID 35140242]; KLF16 (IntAct/BioGRID) [PMID 35140242].
ILF2 interacts with KLF4 (IntAct/BioGRID) [PMID 35140242]; KLF5 (IntAct/BioGRID) [PMID 35140242]; KLF8 (IntAct/BioGRID) [PMID 35140242]; KMT2E (BioGRID) [PMID 26678539]; KNOP1 (IntAct/BioGRID) [PMID 26186194, 28514442]; KRTAP6-3 (BioGRID) [PMID 32296183]; L1TD1 (IntAct) [PMID 25702638]; LAGE3 (BioGRID) [PMID 26344197]; LAMP1 (BioGRID) [PMID 22939629]; LAMTOR3 (BioGRID) [PMID 22939629]; LARP1 (IntAct/BioGRID) [PMID 23986595, 26186194, 28514442, 33961781]; LARP1B (BioGRID) [PMID 33961781]; LARP7 (BioGRID) [PMID 29845934]; LBR (BioGRID) [PMID 22939629]; LIN28A (IntAct) [PMID 34816099]; LMNA (BioGRID) [PMID 25948554]; LOXL2 (BioGRID) [PMID 31409639]; LRRK2 (IntAct) [PMID 31046837]; LYAR (BioGRID) [PMID 26186194]; MAGOH (IntAct/BioGRID) [PMID 23084401]; MALAT1 (BioGRID) [PMID 28973437]; MAP1LC3A (IntAct) [PMID 20562859]; MAP1LC3B (IntAct) [PMID 20562859]; MAP3K14 (IntAct) [PMID 14743216]; MAPK6 (IntAct/BioGRID) [PMID 26972000].
ILF2 interacts with MAPT (IntAct/BioGRID) [PMID 35063084, 36634849]; MATR3 (IntAct/BioGRID) [PMID 26496610, 29511296, 29884807]; MCM2 (IntAct/BioGRID) [PMID 20808282, 25963833]; MCM3 (IntAct/BioGRID) [PMID 20808282]; MCM4 (IntAct/BioGRID) [PMID 20808282]; MCM5 (IntAct/BioGRID) [PMID 20808282, 25963833]; MCM6 (IntAct/BioGRID) [PMID 20808282]; MCM7 (IntAct/BioGRID) [PMID 20808282]; MDC1 (IntAct/BioGRID) [PMID 29656893]; MEN1 (BioGRID) [PMID 35850772]; MEOX2 (BioGRID) [PMID 32296183]; MEPCE (BioGRID) [PMID 17643375, 29845934]; METTL14 (IntAct/BioGRID) [PMID 29507755]; METTL22 (BioGRID) [PMID 24140279]; METTL3 (IntAct/BioGRID) [PMID 29507755]; MEX3C (IntAct/BioGRID) [PMID 22863774, 28982131]; MFN1 (BioGRID) [PMID 22939629]; MICALL2 (BioGRID) [PMID 36307841]; MIF4GD (BioGRID) [PMID 22939629]; MORF4L1 (IntAct) [PMID 20808282]; MORF4L2 (IntAct) [PMID 20808282]; MOV10 (IntAct/BioGRID) [PMID 22939629, 26186194, 28514442, 33961781]; MPHOSPH6 (BioGRID) [PMID 22939629]; MRE11 (IntAct/BioGRID) [PMID 20808282, 22863883]; MRPL17 (BioGRID) [PMID 22939629].
ILF2 interacts with MRPL21 (BioGRID) [PMID 22939629]; MRPL23 (BioGRID) [PMID 22939629]; MRPL24 (BioGRID) [PMID 22939629]; MRPL28 (BioGRID) [PMID 22939629]; MRPL38 (BioGRID) [PMID 22939629]; MRPL50 (BioGRID) [PMID 22939629]; MRPL55 (BioGRID) [PMID 22939629]; MRPL58 (BioGRID) [PMID 22939629]; MRPS26 (BioGRID) [PMID 22939629]; MRPS28 (BioGRID) [PMID 22939629]; MRPS34 (BioGRID) [PMID 22939629]; MTERF3 (BioGRID) [PMID 26186194, 33961781]; MTR (BioGRID) [PMID 22939629]; MYBBP1A (BioGRID) [PMID 26186194]; MYC (BioGRID) [PMID 29467282, 30415952, 35013218, 36424410]; MYCN (BioGRID) [PMID 35013218]; MYOF (BioGRID) [PMID 22939629]; NANOG (BioGRID) [PMID 26687479]; NAPA (IntAct) [PMID 28877994]; NAPG (IntAct) [PMID 28877994]; NCAPH (BioGRID) [PMID 35271311]; NCBP1 (IntAct/BioGRID) [PMID 32960270, 35831314]; NCBP3 (IntAct) [PMID 32960270]; NCL (BioGRID) [PMID 27049334, 35831314]; NEDD8 (IntAct/BioGRID) [PMID 21145461].
ILF2 interacts with NEK4 (IntAct/BioGRID) [PMID 25798074]; NELFB (BioGRID) [PMID 22863883]; NENF (BioGRID) [PMID 22939629]; NFKB2 (IntAct) [PMID 14743216]; NFX1 (BioGRID) [PMID 31059266]; NHLRC2 (BioGRID) [PMID 31594818]; NIP7 (BioGRID) [PMID 26186194]; NKX2-1 (BioGRID) [PMID 28192407]; NKX2-5 (IntAct/BioGRID) [PMID 35140242]; NLRP7 (BioGRID) [PMID 33838681]; NMT1 (BioGRID) [PMID 22863883]; NOC2L (BioGRID) [PMID 26186194]; NOP2 (IntAct/BioGRID) [PMID 26186194, 28514442]; NOP56 (BioGRID) [PMID 12777385]; NR2C2 (BioGRID) [PMID 30463901]; NSRP1 (BioGRID) [PMID 35831314]; NTMT1 (BioGRID) [PMID 35831314]; NTRK1 (BioGRID) [PMID 25921289]; NUDCD2 (BioGRID) [PMID 32665550]; NVL (BioGRID) [PMID 26186194]; OBSL1 (BioGRID) [PMID 24711643]; OGT (BioGRID) [PMID 32994395]; ORC2 (IntAct/BioGRID) [PMID 20808282]; ORC3 (IntAct/BioGRID) [PMID 20808282]; OSGEP (BioGRID) [PMID 26344197].
ILF2 interacts with PABPC1 (BioGRID) [PMID 35831314]; PABPC4 (BioGRID) [PMID 26186194, 35831314]; PABPN1 (IntAct/BioGRID) [PMID 23986595, 35831314]; PAGE4 (BioGRID) [PMID 32698014]; PAIP1 (BioGRID) [PMID 26186194]; PAK4 (IntAct) [PMID 29100370]; PARK7 (IntAct/BioGRID) [PMID 29128334]; PARP1 (BioGRID) [PMID 35013556]; PAX8 (BioGRID) [PMID 31391550]; PC (BioGRID) [PMID 22939629]; PCBP1 (BioGRID) [PMID 27684187]; PDHA1 (IntAct/BioGRID) [PMID 29128334]; PDP1 (BioGRID) [PMID 35831314]; PHACTR3 (IntAct/BioGRID) [PMID 28330616]; PHB1 (BioGRID) [PMID 27025967]; PHGDH (IntAct) [PMID 28877994]; PICK1 (IntAct/BioGRID) [PMID 32296183]; PIH1D1 (BioGRID) [PMID 28515276]; PIK3R1 (BioGRID) [PMID 26839216]; PLEKHA4 (BioGRID) [PMID 31091453]; PLEKHA7 (IntAct) [PMID 28877994]; PLRG1 (BioGRID) [PMID 35831314]; PNN (BioGRID) [PMID 33961781]; POU5F1 (BioGRID) [PMID 26687479]; PPAN (BioGRID) [PMID 26186194].
ILF2 interacts with PPARG (BioGRID) [PMID 30699358]; PPID (IntAct/BioGRID) [PMID 21146485]; PPIE (BioGRID) [PMID 33961781]; PPP1CA (IntAct/BioGRID) [PMID 25593058, 35831314]; PPP1R15A (IntAct) [PMID 29109149]; PPT2 (BioGRID) [PMID 22939629]; PRC1 (BioGRID) [PMID 31586073]; PRKAB2 (IntAct) [PMID 24625528]; PRKDC (IntAct/BioGRID/HPRD) [PMID 9442054, 17389650, 20808282, 35831314]; PRKN (BioGRID) [PMID 35256949, 35509820]; PRKRA (IntAct/BioGRID) [PMID 26186194, 28514442, 33961781]; PRMT1 (BioGRID) [PMID 34728620]; PRMT6 (IntAct/BioGRID) [PMID 26186194, 28514442, 33961781]; PRPF19 (BioGRID) [PMID 35831314]; PRPF8 (BioGRID) [PMID 28515276]; PSMD14 (BioGRID) [PMID 35831314]; PSPC1 (BioGRID) [PMID 35271311]; PTBP1 (BioGRID) [PMID 22863883]; PTBP3 (BioGRID) [PMID 22939629]; PTCD1 (BioGRID) [PMID 26186194, 33961781]; PTEN (BioGRID) [PMID 31685992]; PTPN3 (IntAct/BioGRID) [PMID 28330616]; PUF60 (BioGRID) [PMID 22939629]; PUM1 (BioGRID) [PMID 33961781]; PUM2 (IntAct/BioGRID) [PMID 26186194, 28514442, 33961781].
ILF2 interacts with PUM3 (IntAct/BioGRID) [PMID 26186194, 28514442, 33961781]; PYROXD1 (BioGRID) [PMID 22939629]; RAB6C (BioGRID) [PMID 22939629]; RACK1 (BioGRID) [PMID 35271311]; RAD50 (IntAct/BioGRID) [PMID 20808282]; RAF1 (BioGRID) [PMID 36244648]; RALY (IntAct/BioGRID) [PMID 26186194, 28514442, 33961781, 35831314]; RANBP2 (BioGRID) [PMID 22939629]; RAP1B (BioGRID) [PMID 22939629]; RBM14 (BioGRID) [PMID 22939629, 35271311]; RBM28 (BioGRID) [PMID 26186194]; RBM3 (BioGRID) [PMID 26472337]; RBM39 (BioGRID) [PMID 28302793]; RBM42 (BioGRID) [PMID 35271311]; RBM45 (IntAct/BioGRID) [PMID 26979993]; RBM8A (BioGRID) [PMID 35271311]; RBMX (BioGRID) [PMID 35271311, 35831314]; RBMXL1 (IntAct/BioGRID) [PMID 26186194, 28514442, 33961781]; RBX1 (BioGRID) [PMID 30349055]; RC3H1 (BioGRID) [PMID 23663784, 30209976]; RC3H2 (BioGRID) [PMID 23663784, 30209976]; RCC1L (BioGRID) [PMID 33961781]; RCHY1 (BioGRID) [PMID 34091597]; RCN1 (BioGRID) [PMID 22939629]; RECQL4 (BioGRID) [PMID 29229926].
ILF2 interacts with RELA (IntAct) [PMID 14743216]; REST (BioGRID) [PMID 27976729]; RFC4 (BioGRID) [PMID 22863883]; RHOB (BioGRID) [PMID 22939629]; RIN3 (BioGRID) [PMID 32552912]; RIOK1 (BioGRID) [PMID 21081503]; RNF123 (BioGRID) [PMID 29676528]; RNF4 (BioGRID) [PMID 29180619]; RO60 (BioGRID) [PMID 35831314]; RPA1 (BioGRID) [PMID 24332808]; RPA2 (BioGRID) [PMID 24332808]; RPA3 (BioGRID) [PMID 24332808]; RPF2 (BioGRID) [PMID 26186194]; RPL10 (BioGRID) [PMID 22939629]; RPL10A (BioGRID) [PMID 22939629, 26186194]; RPL11 (BioGRID) [PMID 22939629]; RPL14 (BioGRID) [PMID 22939629]; RPL15 (BioGRID) [PMID 26186194]; RPL17 (BioGRID) [PMID 22939629]; RPL18 (BioGRID) [PMID 22939629]; RPL19 (BioGRID) [PMID 22939629]; RPL21 (BioGRID) [PMID 22939629]; RPL23 (BioGRID) [PMID 22939629]; RPL23A (BioGRID) [PMID 22939629]; RPL26L1 (IntAct/BioGRID) [PMID 26186194, 28514442, 33961781].
ILF2 interacts with RPL31 (BioGRID) [PMID 22939629]; RPL3L (BioGRID) [PMID 33961781]; RPL4 (BioGRID) [PMID 22939629]; RPL5 (BioGRID) [PMID 22939629, 35271311]; RPL6 (BioGRID) [PMID 22939629, 26186194]; RPL7 (BioGRID) [PMID 22939629]; RPL7A (BioGRID) [PMID 22939629]; RPL8 (BioGRID) [PMID 22939629]; RPL9 (BioGRID) [PMID 22939629]; RPL9P7 (BioGRID) [PMID 22939629]; RPL9P8 (BioGRID) [PMID 22939629]; RPLP0 (BioGRID) [PMID 22939629, 35831314]; RPLP0P6 (BioGRID) [PMID 22939629]; RPN1 (IntAct) [PMID 28877994]; RPRD1B (IntAct) [PMID 28877994]; RPS13 (BioGRID) [PMID 22939629]; RPS15A (BioGRID) [PMID 22939629]; RPS16 (BioGRID) [PMID 22939629, 35271311]; RPS2 (BioGRID) [PMID 22939629]; RPS20 (BioGRID) [PMID 22939629]; RPS23 (BioGRID) [PMID 22939629]; RPS24 (BioGRID) [PMID 22939629]; RPS26 (BioGRID) [PMID 22939629]; RPS3 (BioGRID) [PMID 22939629, 35831314]; RPS3A (BioGRID) [PMID 35831314].
ILF2 interacts with RPS4X (BioGRID) [PMID 22939629]; RPS6 (BioGRID) [PMID 22939629]; RPS8 (BioGRID) [PMID 22939629]; RPS9 (BioGRID) [PMID 35831314]; RPSA (IntAct) [PMID 28877994]; RRBP1 (IntAct) [PMID 28877994]; RRP1B (BioGRID) [PMID 26186194]; RRP8 (IntAct/BioGRID) [PMID 26186194, 28514442, 33961781]; RSPRY1 (IntAct) [PMID 28877994]; RTCB (BioGRID) [PMID 22863883]; RTRAF (BioGRID) [PMID 22863883]; RUFY1 (BioGRID) [PMID 36282215]; RUVBL1 (IntAct) [PMID 20808282]; RUVBL2 (IntAct/BioGRID) [PMID 20808282]; SAFB (IntAct) [PMID 28877994]; SARS2 (BioGRID) [PMID 22939629]; SCARNA22 (BioGRID) [PMID 22751105]; SCFD1 (BioGRID) [PMID 22939629]; SDC4 (IntAct) [PMID 28877994]; SEC13 (IntAct) [PMID 28877994]; SEC23A (IntAct) [PMID 28877994]; SEC23B (IntAct) [PMID 28877994]; SEC24A (BioGRID) [PMID 35831314]; SEC24C (IntAct) [PMID 28877994]; SEC61B (BioGRID) [PMID 35271311].
ILF2 interacts with SEH1L (IntAct) [PMID 28877994]; SEMA7A (IntAct) [PMID 28877994]; SEPHS1 (IntAct) [PMID 28877994]; SEPTIN2 (IntAct) [PMID 28877994]; SEPTIN7 (IntAct) [PMID 28877994]; SERPINH1 (IntAct) [PMID 28877994]; SET (IntAct) [PMID 28877994]; SETD1A (IntAct) [PMID 28877994]; SF1 (IntAct) [PMID 28877994]; SF3A2 (IntAct/BioGRID) [PMID 17332742]; SF3B1 (BioGRID) [PMID 22939629, 35831314]; SF3B2 (BioGRID) [PMID 35831314]; SF3B4 (BioGRID) [PMID 22939629, 35831314]; SFPQ (IntAct) [PMID 28877994]; SFXN1 (BioGRID) [PMID 22939629]; SFXN2 (BioGRID) [PMID 22939629]; SGF29 (IntAct) [PMID 28877994]; SGSM2 (IntAct/HPRD) [PMID 16169070]; SGTA (IntAct) [PMID 28877994]; SH3GL1 (IntAct) [PMID 28877994]; SH3KBP1 (IntAct) [PMID 28877994]; SHKBP1 (IntAct) [PMID 28877994]; SHMT2 (IntAct/BioGRID) [PMID 20808282]; SIPA1L3 (IntAct) [PMID 28877994]; SIRT7 (BioGRID) [PMID 22586326].
ILF2 interacts with SLBP (IntAct) [PMID 28877994]; SMN1 (IntAct) [PMID 28877994]; SMN2 (IntAct) [PMID 28877994]; SMTN (IntAct) [PMID 28877994]; SMURF2 (BioGRID) [PMID 23973329]; SNAI1 (BioGRID) [PMID 29331416]; SNAP23 (BioGRID) [PMID 22939629]; SND1 (BioGRID) [PMID 22939629]; SNRNP70 (IntAct/BioGRID) [PMID 28877994, 29802200]; SNRPA (BioGRID) [PMID 35271311, 35831314]; SNRPA1 (BioGRID) [PMID 35831314]; SNRPB (BioGRID) [PMID 35271311]; SNRPC (BioGRID) [PMID 35271311]; SNRPD1 (BioGRID) [PMID 35831314]; SNRPD2 (BioGRID) [PMID 35831314]; SNRPD3 (BioGRID) [PMID 35831314]; SNRPF (BioGRID) [PMID 35271311]; SNW1 (IntAct) [PMID 20467437, 28877994]; SNX9 (IntAct) [PMID 28877994]; SOAT1 (IntAct/BioGRID) [PMID 22939629, 29128334]; SOD1 (IntAct/BioGRID) [PMID 29128334]; SON (BioGRID) [PMID 22939629]; SORBS1 (IntAct) [PMID 28877994]; SORBS2 (IntAct) [PMID 28877994]; SOX15 (IntAct/BioGRID) [PMID 35140242].
ILF2 interacts with SOX2 (IntAct/BioGRID) [PMID 21280222, 35140242]; SOX5 (IntAct/BioGRID) [PMID 35140242]; SOX6 (IntAct/BioGRID) [PMID 35140242]; SPINT1 (IntAct) [PMID 28877994]; SPOP (BioGRID) [PMID 32905556]; SPRTN (BioGRID) [PMID 33567341]; SPTAN1 (IntAct/BioGRID) [PMID 22939629, 28877994]; SPTBN1 (IntAct) [PMID 28877994]; SPTBN2 (BioGRID) [PMID 26344197]; SQSTM1 (IntAct/BioGRID) [PMID 28877994, 33545068]; SRC (IntAct) [PMID 28877994]; SREK1 (BioGRID/HPRD) [PMID 14559993]; SRP19 (BioGRID) [PMID 35271311]; SRP68 (BioGRID) [PMID 35271311]; SRP72 (BioGRID) [PMID 26186194]; SRP9 (BioGRID) [PMID 35271311]; SRPK1 (BioGRID) [PMID 35831314]; SRRM1 (BioGRID) [PMID 26186194, 35831314]; SRRM2 (IntAct/BioGRID) [PMID 22939629, 28877994]; SRRT (IntAct) [PMID 28877994]; SRSF1 (BioGRID) [PMID 35831314]; SRSF10 (BioGRID) [PMID 33961781]; SRSF2 (BioGRID) [PMID 35831314]; SRSF3 (BioGRID) [PMID 22939629]; SRSF5 (BioGRID) [PMID 22939629].
ILF2 interacts with SRSF7 (BioGRID) [PMID 22939629]; SSR1 (IntAct) [PMID 28877994]; SSR4 (BioGRID) [PMID 22939629]; SSRP1 (BioGRID) [PMID 35271311]; STAU1 (BioGRID) [PMID 23125841, 26186194, 29395067, 30948266]; STAU2 (IntAct/BioGRID) [PMID 26186194, 28514442, 33961781]; STIP1 (BioGRID) [PMID 33239621]; STOML2 (IntAct) [PMID 28877994]; STON2 (IntAct) [PMID 28877994]; STRBP (IntAct/BioGRID) [PMID 26186194, 28514442, 33961781, 35831314]; SUGP2 (BioGRID) [PMID 33961781]; SUPT5H (BioGRID) [PMID 22939629]; SUPV3L1 (BioGRID) [PMID 33961781]; SUZ12 (BioGRID) [PMID 24457600]; SYNCRIP (IntAct/BioGRID) [PMID 20808282, 22939629, 33961781, 35831314]; TADA2A (BioGRID) [PMID 20508642]; TAF15 (BioGRID) [PMID 29884807, 35831314]; TARBP2 (IntAct/BioGRID) [PMID 26186194, 28514442, 33961781]; TARDBP (BioGRID) [PMID 20020773, 35831314]; TBC1D2 (BioGRID) [PMID 22939629]; TFCP2 (BioGRID) [PMID 31501420]; TIMM13 (BioGRID) [PMID 22939629]; TLX2 (IntAct/BioGRID) [PMID 35140242]; TMPO (BioGRID) [PMID 28902428]; TNIP2 (BioGRID) [PMID 27609421].
ILF2 interacts with TOMM22 (BioGRID) [PMID 22939629]; TOP1 (BioGRID) [PMID 35271311]; TOP2A (BioGRID) [PMID 35831314]; TP53BP1 (IntAct/BioGRID) [PMID 29656893]; TPM4 (BioGRID) [PMID 22939629]; TRA2B (BioGRID) [PMID 22939629]; TRIM24 (BioGRID) [PMID 35803934]; TRIM25 (IntAct/BioGRID) [PMID 22810585, 29117863]; TRIM27 (IntAct/BioGRID) [PMID 21516116, 32296183]; TRIM28 (BioGRID) [PMID 29955894]; TRIM31 (BioGRID) [PMID 34650049]; TRIM44 (BioGRID) [PMID 30922374]; TRIM56 (BioGRID) [PMID 22939629]; TRIM67 (BioGRID) [PMID 36215168]; TRUB2 (BioGRID) [PMID 33961781]; TXN2 (BioGRID) [PMID 22939629]; U2AF2 (BioGRID) [PMID 26641092]; UBE2O (BioGRID) [PMID 36273042]; UBL4A (BioGRID) [PMID 23246001]; UCHL3 (BioGRID) [PMID 30559450]; UFL1 (BioGRID) [PMID 32807901]; UNC45A (BioGRID) [PMID 35831314]; UPF1 (IntAct/BioGRID) [PMID 26186194, 28514442, 33961781, 35271311, 35831314]; USE1 (IntAct) [PMID 19369418]; VCAM1 (IntAct/BioGRID) [PMID 19738201, 22623428].
ILF2 interacts with VDAC1 (IntAct/BioGRID) [PMID 29128334]; VIRMA (BioGRID) [PMID 29507755]; VTN (BioGRID) [PMID 22939629]; WDR44 (BioGRID) [PMID 22939629]; WDR5 (BioGRID) [PMID 33022573]; WDR77 (BioGRID) [PMID 28977470]; WWP2 (BioGRID) [PMID 31048545]; XAB2 (BioGRID) [PMID 33961781]; XRCC5 (BioGRID) [PMID 17389650, 35831314]; XRCC6 (BioGRID) [PMID 17389650, 35831314]; XRN2 (BioGRID) [PMID 29395067]; YAP1 (BioGRID) [PMID 30472188, 31501420]; YBX1 (IntAct/BioGRID) [PMID 22118625, 22863883, 23986595, 35831314]; YBX3 (BioGRID) [PMID 22863883]; YES1 (BioGRID) [PMID 22939629]; YTHDC1 (BioGRID) [PMID 26186194, 33961781]; YWHAE (BioGRID) [PMID 20462248]; ZBTB8B (BioGRID) [PMID 22939629]; ZC3H18 (BioGRID) [PMID 29298432]; ZCCHC3 (IntAct/BioGRID) [PMID 26186194, 28514442, 33961781]; ZEB1 (BioGRID) [PMID 34462429]; ZFR (IntAct/BioGRID) [PMID 26186194, 26344197, 28514442, 33961781]; ZFR2 (BioGRID) [PMID 26344197]; ZMYND12 (IntAct/BioGRID) [PMID 32296183]; ZNF22 (BioGRID) [PMID 26186194].
ILF2 interacts with ZNF263 (BioGRID) [PMID 32051553]; ZNF326 (BioGRID) [PMID 33961781]; ZNF346 (BioGRID) [PMID 33961781]; ZNF746 (BioGRID) [PMID 25315684]; ZRANB1 (BioGRID) [PMID 35944360].
ILF2 is in a complex with ACTA2 (CORUM) [PMID 12777385]; ACTG2 (CORUM) [PMID 12777385]; BCAS2 (CORUM) [PMID 11101529]; BRIX1 (CORUM) [PMID 12777385]; BZW1 (CORUM) [PMID 11101529]; CDC5L (CORUM) [PMID 11101529]; CWC15 (CORUM) [PMID 11101529]; DDX1 (CORUM) [PMID 15531877]; DDX17 (CORUM) [PMID 15531877]; DDX21 (CORUM) [PMID 12777385]; DDX3X (CORUM) [PMID 15531877]; DDX5 (CORUM) [PMID 15531877]; DGCR8 (CORUM) [PMID 15531877]; DHX15 (CORUM) [PMID 15531877]; DHX9 (CORUM) [PMID 12777385]; DROSHA (CORUM) [PMID 15531877]; DYNC1H1 (CORUM) [PMID 11101529]; EBNA1BP2 (CORUM) [PMID 12777385]; EEF1A1 (CORUM) [PMID 12777385]; EEF2 (CORUM) [PMID 12777385]; EIF2S1 (CORUM) [PMID 9442054]; EIF2S2 (CORUM) [PMID 9442054]; EIF2S3 (CORUM) [PMID 9442054]; EWSR1 (CORUM) [PMID 15531877]; FBL (CORUM) [PMID 12777385].
ILF2 is in a complex with FUS (CORUM) [PMID 15531877]; GCN1 (CORUM) [PMID 11101529]; GNL3 (CORUM) [PMID 12777385]; H1-10 (CORUM) [PMID 12777385]; H1-3 (CORUM) [PMID 12777385]; H2BC14 (CORUM) [PMID 12777385]; HNRNPA1 (CORUM) [PMID 12777385]; HNRNPDL (CORUM) [PMID 15531877]; HNRNPH1 (CORUM) [PMID 15531877]; HNRNPM (CORUM) [PMID 12777385, 15531877]; HNRNPU (CORUM) [PMID 12777385, 15531877]; HNRNPUL1 (CORUM) [PMID 15531877]; HSPA8 (CORUM) [PMID 11101529]; IGF2BP1 (CORUM) [PMID 12777385]; ILF3 (CORUM) [PMID 9442054, 12777385, 15531877]; LUC7L2 (CORUM) [PMID 12777385]; LYAR (CORUM) [PMID 12777385]; MYBBP1A (CORUM) [PMID 12777385]; NAP1L1 (CORUM) [PMID 12777385]; NCL (CORUM) [PMID 12777385]; NOLC1 (CORUM) [PMID 12777385]; NOP56 (CORUM) [PMID 12777385]; NOP58 (CORUM) [PMID 12777385]; NPM1 (CORUM) [PMID 12777385]; PLRG1 (CORUM) [PMID 11101529].
ILF2 is in a complex with PPM1D (CORUM) [PMID 11101529]; PPP1CA (CORUM) [PMID 11101529]; PRKDC (CORUM) [PMID 9442054, 11101529]; PRPF19 (CORUM) [PMID 11101529]; PWP1 (CORUM) [PMID 12777385]; RALY (CORUM) [PMID 15531877]; RBM28 (CORUM) [PMID 12777385]; RBMX (CORUM) [PMID 11101529]; RPL10 (CORUM) [PMID 12777385]; RPL10A (CORUM) [PMID 12777385]; RPL11 (CORUM) [PMID 12777385]; RPL12 (CORUM) [PMID 12777385]; RPL13 (CORUM) [PMID 12777385]; RPL13A (CORUM) [PMID 12777385]; RPL14 (CORUM) [PMID 12777385]; RPL15 (CORUM) [PMID 12777385]; RPL17 (CORUM) [PMID 12777385]; RPL18 (CORUM) [PMID 12777385]; RPL18A (CORUM) [PMID 12777385]; RPL19 (CORUM) [PMID 12777385]; RPL21 (CORUM) [PMID 12777385]; RPL22 (CORUM) [PMID 12777385]; RPL23 (CORUM) [PMID 12777385]; RPL23A (CORUM) [PMID 12777385]; RPL24 (CORUM) [PMID 12777385].
ILF2 is in a complex with RPL26 (CORUM) [PMID 12777385]; RPL27 (CORUM) [PMID 12777385]; RPL27A (CORUM) [PMID 12777385]; RPL28 (CORUM) [PMID 12777385]; RPL29 (CORUM) [PMID 12777385]; RPL3 (CORUM) [PMID 12777385]; RPL30 (CORUM) [PMID 12777385]; RPL31 (CORUM) [PMID 12777385]; RPL32 (CORUM) [PMID 12777385]; RPL35 (CORUM) [PMID 12777385]; RPL35A (CORUM) [PMID 12777385]; RPL36 (CORUM) [PMID 12777385]; RPL36A (CORUM) [PMID 12777385]; RPL37A (CORUM) [PMID 12777385]; RPL39 (CORUM) [PMID 12777385]; RPL4 (CORUM) [PMID 12777385]; RPL5 (CORUM) [PMID 12777385]; RPL6 (CORUM) [PMID 12777385]; RPL7 (CORUM) [PMID 12777385]; RPL7A (CORUM) [PMID 12777385]; RPL8 (CORUM) [PMID 12777385]; RPL9 (CORUM) [PMID 12777385]; RPL9P7 (CORUM) [PMID 12777385]; RPL9P8 (CORUM) [PMID 12777385]; RPLP0 (CORUM) [PMID 12777385].
ILF2 is in a complex with RPLP1 (CORUM) [PMID 12777385]; RPLP2 (CORUM) [PMID 12777385]; RPS11 (CORUM) [PMID 12777385]; RPS12 (CORUM) [PMID 12777385]; RPS13 (CORUM) [PMID 12777385]; RPS14 (CORUM) [PMID 12777385]; RPS15 (CORUM) [PMID 12777385]; RPS15A (CORUM) [PMID 12777385]; RPS16 (CORUM) [PMID 12777385]; RPS17 (CORUM) [PMID 12777385]; RPS18 (CORUM) [PMID 12777385]; RPS2 (CORUM) [PMID 12777385]; RPS23 (CORUM) [PMID 12777385]; RPS24 (CORUM) [PMID 12777385]; RPS29 (CORUM) [PMID 12777385]; RPS3A (CORUM) [PMID 12777385]; RPS6 (CORUM) [PMID 12777385]; RPS7 (CORUM) [PMID 12777385]; RPS8 (CORUM) [PMID 12777385]; RPS9 (CORUM) [PMID 12777385]; RSL1D1 (CORUM) [PMID 12777385]; SCAF8 (CORUM) [PMID 11101529]; SCYL2 (CORUM) [PMID 12777385]; SF3B1 (CORUM) [PMID 11101529]; SF3B2 (CORUM) [PMID 11101529].
ILF2 is in a complex with SF3B4 (CORUM) [PMID 11101529]; SFI1 (CORUM) [PMID 11101529]; SFPQ (CORUM) [PMID 11101529]; SLC25A5 (CORUM) [PMID 12777385]; SNRPA (CORUM) [PMID 11101529]; SNRPA1 (CORUM) [PMID 11101529]; SNRPD1 (CORUM) [PMID 11101529]; SNRPD2 (CORUM) [PMID 11101529]; SNRPD3 (CORUM) [PMID 11101529]; SNU13 (CORUM) [PMID 12777385]; SRP14 (CORUM) [PMID 12777385]; SRPK1 (CORUM) [PMID 12777385, 15531877]; SRRM1 (CORUM) [PMID 11101529]; SRSF1 (CORUM) [PMID 11101529]; SRSF2 (CORUM) [PMID 11101529]; TAF15 (CORUM) [PMID 15531877]; TARDBP (CORUM) [PMID 15531877]; TCF4 (CORUM) [PMID 11101529]; TCOF1 (CORUM) [PMID 12777385]; TOP1 (CORUM) [PMID 12777385]; TOP2A (CORUM) [PMID 11101529]; TUBA1A (CORUM) [PMID 12777385]; TUBB1 (CORUM) [PMID 12777385]; TUFM (CORUM) [PMID 12777385]; U2AF1 (CORUM) [PMID 12777385].
ILF2 is in a complex with U2AF2 (CORUM) [PMID 12777385]; XRCC5 (CORUM) [PMID 9442054]; XRCC6 (CORUM) [PMID 9442054]; YBX1 (CORUM) [PMID 12777385].